# abnormal mitotic recombination

Organism: Schizosaccharomyces pombe
Source: PomBase single-locus phenotype annotations

A cellular process phenotype in which mitotic recombination is abnormal.

Genes whose perturbation gives this phenotype (1):
- cdc24 (DNA replication protein Cdc24): cdc24-G1 (nucleotide_mutation, Not assayed or wild type, Other) PMID:9649516

Further genes annotated to more specific terms (30):
- ccr4 (CCR4-Not complex subunit Ccr4)
- csk1 (cyclin-dependent kinase-activating kinase Csk1)
- dsk1 (SR protein-specific kinase Dsk1)
- erh1 (protein erh1)
- fml1 (ATP-dependent 3' to 5' DNA helicase)
- mcm2 (MCM DNA helicase complex subunit Mcm2)
- mhf1 (protein mhf1)
- mhf2 (FANCM-MHF complex subunit Mhf2)
- mre11 (Mre11 nuclease)
- pcn1 (DNA polymerase delta processivity factor)
- pli1 (SUMO E3 ligase Pli1)
- pmt3 (small ubiquitin-like modifier pmt3)
- pnk1 (DNA kinase/phosphatase Pnk1)
- pol1 (DNA-directed DNA polymerase alpha catalytic subunit POL1)
- rad15 (transcription factor TFIIH complex subunit Rad15)
- rad2 (FEN-1 endonuclease Rad2)
- rad21 (mitotic cohesin complex non-SMC subunit Rad21)
- rad50 (DNA repair protein Rad50)
- rad51 (RecA family recombinase RAD51)
- rad52 (DNA recombination mediator Rad52 (previously Rad22))
- rad54 (DNA repair protein)
- rad9 (checkpoint clamp complex protein Rad9)
- rhp18 (postreplication repair E3 ubiquitin-protein ligase)
- rlp1 (RecA family ATPase Rlp1)
- rqh1 (RecQ type DNA helicase Rqh1)
- rti1 (DNA repair and recombination protein)
- smc6 (Smc5-6 complex SMC P-loop ATPase subunit Smc6)
- srs2 (UvrD subfamily ATP-dependent DNA helicase)
- swi6 (heterochromatin (HP1) family chromodomain protein Swi6)
- xlf1 (XRCC4-like factor xlf1)

Identifier: FYPO:0000481
Synonyms: abnormal mitotic recombination during vegetative growth
Parent terms: is a abnormal DNA recombination during vegetative growth
Child terms with annotated genes: increased mitotic recombination (19); decreased mitotic recombination (10); increased mitotic recombination with crossover formation at centromere (3)
